Organism: Drosophila melanogaster
Source: Alliance of Genome Resources disease annotations
Evidence codes: IEA electronic annotation

Associated genes (2):
- nAChRalpha3 (nicotinic Acetylcholine Receptor alpha3): implicated via orthology, IEA based on CHRNA1 (Hsa)
- nAChRbeta1 (nicotinic Acetylcholine Receptor beta1): implicated via orthology, IEA based on CHRNA1 (Hsa)

Disease: congenital myasthenic syndrome 1A
A congenital myasthenic syndrome characterized by predominantly autosomal dominant inheritance of defects in postsynaptic neuromuscular junctions and early-onset progressive muscle weakness that has material basis in mutation in the CHRNA1 gene on chromosome 2q.
Identifier: DOID:0110663
Synonyms: CMS1A; congenital myasthenic syndrome 1A, slow-channel; congenital myasthenic syndrome, postsynaptic slow-channel
Parent terms: is a autosomal dominant disease; is a congenital myasthenic syndrome
